# positive regulation of epithelial cell proliferation

Organism: Homo sapiens
Source: Harmonizome dataset GO Biological Process Annotations 2025
Set type: biological process
Association: gene-biological process associations from curated gene annotations
Measurement: association by literature curation

Any process that activates or increases the rate or extent of epithelial cell proliferation. (Gene Ontology, GO_0050679)

Genes (119):
AGGF1, AKT1, AKT3, ANG, AREG, BAD, BMP4, BMP5, BMP6, C5AR1, CCL11, CCL24, CCL26, CDH13, CDH15, CLDN1, CLSTN1, CRNN, ECM1, EGF, EGFL7, EGFR, EGR3, EMC10, EPGN,
ERBB2, ERBB3, ERBB4, EXTL3, F3, FGF10, FGF13, FGF7, FGFR2, FLT4, FOXE3, FZD7, GDF2, GRN, HIF1A, HMGB2, HPN, HRAS, HTR2B, IGF1, ITGB3, JAML, KDR, LACRT, LAMB1,
LAMC1, LRG1, MDK, MIA3, MMP12, MYC, MYDGF, NME1, NME2, NOD2, NODAL, NOTCH2, NR4A1, NR4A3, NRARP, NRAS, NRP1, NRP2, ODAM, OSR1, OSR2, PAX2, PDCD6, PDCL3, PDGFB,
PKHD1, PLXNB3, PPP1R16B, PRKCA, PRKD1, PRKD2, PROX1, PTN, PTPRN, REG3A, REG3G, RREB1, RTN4, SAAL1, SCAND3, SCG2, SCN5A, SEMA5A, SFRP1, SIRT1, SOX11, SOX9, SRSF6, STAT5A, STXBP4,
TBX1, TCF7L2, TEK, TGFA, TGFBR1, TGM1, THBS4, TNF, TNFSF12, VASH2, VEGFA, VEGFB, WNT5A, WNT7A, XBP1, YAP1, ZNF304, ZNF580, ZNF703

Link: http://amigo.geneontology.org/amigo/term/GO:0050679
